microRNA set: TMEM100
Species: Homo sapiens
Database: miEAA, NPInter mature

microRNAs (51):
hsa-miR-1-3p, hsa-miR-103a-2-5p, hsa-miR-107, hsa-miR-1252-5p, hsa-miR-1257, hsa-miR-126-3p, hsa-miR-1284, hsa-miR-139-3p, hsa-miR-143-3p, hsa-miR-146a-3p, hsa-miR-15a-3p, hsa-miR-15b-3p, hsa-miR-16-1-3p, hsa-miR-195-3p, hsa-miR-19b-2-5p, hsa-miR-203a-3p, hsa-miR-206, hsa-miR-219a-1-3p, hsa-miR-26a-1-3p, hsa-miR-26a-2-3p, hsa-miR-3119, hsa-miR-3120-3p, hsa-miR-3136-5p, hsa-miR-3163, hsa-miR-3164,
hsa-miR-3185, hsa-miR-340-3p, hsa-miR-374b-3p, hsa-miR-380-3p, hsa-miR-410-3p, hsa-miR-424-3p, hsa-miR-4328, hsa-miR-493-3p, hsa-miR-496, hsa-miR-497-3p, hsa-miR-503-5p, hsa-miR-545-3p, hsa-miR-548l, hsa-miR-552-3p, hsa-miR-561-3p, hsa-miR-563, hsa-miR-568, hsa-miR-582-3p, hsa-miR-590-3p, hsa-miR-613, hsa-miR-625-3p, hsa-miR-630, hsa-miR-646, hsa-miR-656-3p, hsa-miR-6838-5p,
hsa-miR-944
